GO term: RNA endonuclease activity producing 5'-phosphomonoesters, hydrolytic mechanism
Species: Mus musculus
Database: Gene Ontology annotations
Description: Catalysis of the hydrolysis of ester linkages within ribonucleic acids by creating internal breaks to yield 5'-phosphomonoesters.
Identifier: GO:0016891
Synonyms: endoribonuclease activity, producing 5'-phosphomonoesters
Parent terms: is a RNA endonuclease activity; is a hydrolase activity, acting on ester bonds
Child terms with annotated genes: RNA-DNA hybrid ribonuclease activity (4); ribonuclease III activity (3); ribonuclease P activity (28); RNA lariat debranching enzyme activity (1); 3'-tRNA processing endoribonuclease activity (2); endoribonuclease activity, cleaving siRNA-paired mRNA (1); endoribonuclease activity, cleaving miRNA-paired mRNA (2); phosphodiesterase decapping endonuclease activity (3)
Aspect: molecular function
Evidence codes: IBA biological aspect of ancestor; IEA electronic annotation; ISO sequence orthology; ISS sequence or structural similarity

Genes annotated directly (5):
- Endov (endonuclease V): enables, ISS; IBA; IEA; ISO
- Dicer1 (dicer 1, ribonuclease type III): enables, IEA
- Elac1 (elaC ribonuclease Z 1): enables, IEA
- Ago2 (argonaute RISC catalytic subunit 2): enables, IEA
- Pld6 (phospholipase D family member 6): enables, IBA

Further genes annotated to more specific terms (40):
- Gm23984
- Pop4 (processing of precursor 4, ribonuclease P/MRP family, (S. cerevisiae))
- Gm24943
- Rprl3 (ribonuclease P RNA-like 3)
- Gm25043
- Gm25863
- Ago3 (argonaute RISC catalytic subunit 3)
- Rpp25 (ribonuclease P/MRP 25 subunit)
- Mrpl44 (mitochondrial ribosomal protein L44)
- Gm25694
- Nudt12 (nudix hydrolase 12)
- Prorp (protein only RNase P catalytic subunit)
- Elac2 (elaC ribonuclease Z 2)
- Rpph1 (ribonuclease P RNA component H1)
- Nudt16l2 (nudix hydrolase 16 like 2)
- Fen1 (flap structure specific endonuclease 1)
- Nudt16 (nudix hydrolase 16)
- Gm25661
- Gm24885
- Nynrin (NYN domain and retroviral integrase containing)
- Gm22811
- Gm26351
- Rpp21 (ribonuclease P 21 subunit)
- Drosha (drosha, ribonuclease type III)
- Gm26174
- Gm22902
- Gm26464
- Rpp14 (ribonuclease P 14 subunit)
- Pop5 (processing of precursor 5, ribonuclease P/MRP family (S. cerevisiae))
- Gm23916
- Pop1 (processing of precursor 1, ribonuclease P/MRP family, (S. cerevisiae))
- Gm24687
- Rprl2 (ribonuclease P RNA-like 2)
- Dbr1 (debranching RNA lariats 1)
- Rnaseh2a (ribonuclease H2, large subunit)
- Rpp40 (ribonuclease P 40 subunit)
- Rpp30 (ribonuclease P/MRP 30 subunit)
- Rnaseh1 (ribonuclease H1)
- Pop7 (processing of precursor 7, ribonuclease P family, (S. cerevisiae))
- Rpp38 (ribonuclease P/MRP 38 subunit)
